# PMC4662454 F5

Organism: Homo sapiens
Source: Enrichr library PFOCR Pathways 2023
Set type: genes read from a pathway figure of a published paper
Resource: https://pfocr.wikipathways.org/

Genes (10):
APC, CDH1, CDH2, GSK3B, LRP6, RHOA, SMAD2, SMAD3, SMAD4, ZEB1

Study: PMC4662454
